Organism: Mus musculus
Source: miEAA, miRWalk Pathways mature

microRNAs (88):
- mmu-miR-31-5p
- mmu-miR-301b-3p
- mmu-miR-34b-5p
- mmu-miR-26a-5p
- mmu-miR-17-5p
- mmu-miR-15a-5p
- mmu-miR-7b-5p
- mmu-miR-19b-3p
- mmu-miR-30e-5p
- mmu-miR-218-5p
- mmu-miR-200a-3p
- mmu-miR-324-3p
- mmu-miR-145a-5p
- mmu-miR-503-5p
- mmu-miR-9-5p
- mmu-miR-103-3p
- mmu-miR-124-3p
- mmu-miR-302d-3p
- mmu-miR-34c-5p
- mmu-miR-149-5p
- mmu-miR-141-3p
- mmu-miR-27b-3p
- mmu-mir-132
- mmu-miR-709
- mmu-miR-148b-3p
- mmu-miR-294-3p
- mmu-miR-455-3p
- mmu-miR-132-3p
- mmu-let-7a-5p
- mmu-miR-107-3p
- mmu-miR-1a-3p
- mmu-miR-486a-5p
- mmu-miR-338-3p
- mmu-miR-298-5p
- mmu-miR-93-5p
- mmu-miR-133a-3p
- mmu-miR-335-5p
- mmu-let-7c-5p
- mmu-miR-26b-5p
- mmu-miR-34a-5p
- mmu-miR-326-3p
- mmu-miR-223-3p
- mmu-miR-758-3p
- mmu-miR-126a-3p
- mmu-miR-29b-3p
- mmu-miR-200c-3p
- mmu-miR-139-5p
- mmu-miR-135a-5p
- mmu-miR-24-3p
- mmu-miR-16-5p
- mmu-miR-148a-3p
- mmu-miR-2861
- mmu-miR-18a-5p
- mmu-miR-449a-5p
- mmu-miR-192-5p
- mmu-miR-181a-5p
- mmu-miR-291b-3p
- mmu-miR-217-5p
- mmu-miR-106b-5p
- mmu-miR-425-5p
- mmu-miR-136-5p
- mmu-miR-122-5p
- mmu-miR-23b-3p
- mmu-miR-20a-5p
- mmu-miR-30c-5p
- mmu-miR-140-5p
- mmu-miR-295-3p
- mmu-miR-152-3p
- mmu-miR-541-5p
- mmu-miR-195a-5p
- mmu-mir-29a
- mmu-let-7b-5p
- mmu-miR-211-5p
- mmu-miR-23a-3p
- mmu-miR-340-5p
- mmu-miR-297a-5p
- mmu-miR-451a
- mmu-miR-155-5p
- mmu-miR-205-5p
- mmu-miR-190a-5p
- mmu-miR-219a-5p
- mmu-miR-200b-3p
- mmu-miR-204-5p
- mmu-mir-137
- mmu-miR-362-5p
- mmu-miR-215-5p
- mmu-miR-429-3p
- mmu-miR-291a-3p

microRNA set: WP258 TGF beta Receptor Signaling Pathway
